Pathway: retinol biosynthesis
Species: Homo sapiens
Database: HumanCyc, ConsensusPathDB

Genes (19):
RDH8, DHRS3, RBP5, CES2, RDH10, RBP1, LRAT, RBP4, CES1, RDH11, PNLIP, DHRS9, DHRS4, LIPC, RBP2, PNLIPRP1, RDH12, CES5A, CES4A
